reserve
Homo sapiens, Harmonizome dataset GeneRIF Biological Term Annotations

Set type: biological term
Association: gene-biological term associations from literature-supported statements describing functions of genes
Measurement: association by literature curation

Genes (47):
- ADIPOQ (adiponectin, C1Q and collagen domain containing)
- ADRB1 (adrenoceptor beta 1)
- AGER (advanced glycosylation end-product specific receptor)
- AMH (anti-Mullerian hormone)
- APOE (apolipoprotein E)
- APP (amyloid beta precursor protein)
- BMP15 (bone morphogenetic protein 15)
- BRCA1 (BRCA1 DNA repair associated)
- BRCA2 (BRCA2 DNA repair associated)
- CAPN3 (calpain 3)
- CENPA (centromere protein A)
- CRP (C-reactive protein)
- CYP17A1 (cytochrome P450 family 17 subfamily A member 1)
- CYP19A1 (cytochrome P450 family 19 subfamily A member 1)
- DDX4 (DEAD-box helicase 4)
- ESR1 (estrogen receptor 1)
- FGFR2 (fibroblast growth factor receptor 2)
- FMR1 (fragile X messenger ribonucleoprotein 1)
- FSHR (follicle stimulating hormone receptor)
- GAD2 (glutamate decarboxylase 2)
- GALT (galactose-1-phosphate uridylyltransferase)
- GDF9 (growth differentiation factor 9)
- GH1 (growth hormone 1)
- GLUD1 (glutamate dehydrogenase 1)
- IGF1 (insulin like growth factor 1)
- IL13 (interleukin 13)
- IL6 (interleukin 6)
- INHBB (inhibin subunit beta B)
- INS (insulin)
- KCNQ1 (potassium voltage-gated channel subfamily Q member 1)
- LIPC (lipase C, hepatic type)
- MAPT (microtubule associated protein tau)
- MYOD1 (myogenic differentiation 1)
- NEWENTRY
- NOS1 (nitric oxide synthase 1)
- NPPB (natriuretic peptide B)
- NTRK1 (neurotrophic receptor tyrosine kinase 1)
- NTRK2 (neurotrophic receptor tyrosine kinase 2)
- P2RX1 (purinergic receptor P2X 1)
- P2RY1 (purinergic receptor P2Y1)
- RECQL4 (RecQ like helicase 4)
- SERPINB1 (serpin family B member 1)
- SIRT3 (sirtuin 3)
- TNF (tumor necrosis factor)
- TNFRSF11B (TNF receptor superfamily member 11b)
- TP63 (tumor protein p63)
- WWC1 (WW and C2 domain containing 1)
